Noncommunicating hydrocephalus
Homo sapiens, Human Phenotype Ontology gene annotations

A form of hydrocephalus in which the flow of cerebrospinal fluid (CSF) within the cerebral ventricular system or in the outlets of the CSF to the arachnoid space is obstructed.

Identifier: HP:0010953
Parent terms: is a Hydrocephalus

Genes with this phenotype in their diseases (8):
- SMARCC1 (SWI/SNF related BAF chromatin remodeling complex subunit C1): hydrocephalus, congenital, 5, susceptibility to (OMIM:620241)
- FOXJ1 (forkhead box J1): ciliary dyskinesia, primary, 43 (OMIM:618699, 6/6)
- DLG5 (discs large MAGUK scaffold protein 5): Yuksel-Vogel-Bauer syndrome (OMIM:620703, 1/2)
- KDM4B (lysine demethylase 4B): intellectual developmental disorder, autosomal dominant 65 (OMIM:619320, 1/9)
- BICRA (BRD4 interacting chromatin remodeling complex associated protein): Coffin-Siris syndrome 12 (OMIM:619325, 1/12)
- IFNG (interferon gamma): Tuberous sclerosis complex (ORPHA:805, occasional)
- TSC1 (TSC complex subunit 1): Tuberous sclerosis complex (ORPHA:805, occasional)
- TSC2 (TSC complex subunit 2): Tuberous sclerosis complex (ORPHA:805, occasional)
